# siRNA processing

Organism: Sus scrofa
Source: Gene Ontology annotations
Aspect: biological process
Evidence codes: IBA biological aspect of ancestor; IEA electronic annotation

A process leading to the generation of a functional small interfering RNA (siRNA). Includes the cleavage of double-stranded RNA to form small interfering RNA molecules (siRNAs) of 21-23 nucleotides. May also include amplification of the siRNA by RNA-directed RNA polymerase.

Genes annotated directly (7):
- DICER1 (dicer 1, ribonuclease III): involved in, IEA; IBA
- HENMT1 (HEN methyltransferase 1): involved in, IBA
- PRKRA (protein activator of interferon induced protein kinase EIF2AK2): involved in, IBA; IEA
- TARBP2 (TARBP2 subunit of RISC loading complex): involved in, IBA; IEA
- TERT (telomerase reverse transcriptase): involved in, IEA
- TSN (translin): involved in, IEA
- TSNAX (translin associated factor X): involved in, IEA

Identifier: GO:0030422
Synonyms: chromatin silencing by small RNA, production of guide RNAs; chromatin silencing by small RNA, production of siRNA; production of guide RNAs involved in chromatin silencing by small RNA; production of guide RNAs involved in RNA interference; production of siRNA involved in chromatin silencing by small RNA; production of siRNA involved in post-transcriptional gene silencing by RNA
Parent terms: is a regulatory ncRNA processing
